Organism: Homo sapiens
Source: ChEA3 tissue library, adipose
Content: genes co-expressed with the factor in samples of this tissue

Co-expressed genes (300):
TNRC18P1, CHST6, DPF1, RP11-73B2.6, ABC13-48559800H2.1, DPY19L1P2, A2ML1, FTH1P20, RPL14P3, PIPSL, RP11-244J10.1, RP1-159M24.1, RLIMP2, RPL37P23, CTC-338M12.13, RP11-176H8.3, SHISA7, RP11-386M24.4, RP11-402K9.1, NEURL1, TIPIN, EFHC2, AC006014.8, GS1-114I9.3, HEY2,
CFHR1, PPDPFL, GCOM1, ZNF792, HFM1, ATXN7L2, DUOX1, TMEM17, CYP4F11, RP11-475C16.1, HERC2P4, HSP90AB3P, KLHL4, POLR2J4, CRACR2A, RGPD8, BATF2, NRBF2P3, TPM3P9, CRADD, RP11-452N17.1, AC093616.4, CHRNA7, NEDD8-MDP1, LA16C-306E5.2,
TUBB2BP1, TRIML2, TIMM8A, TTC39A, MACROD2, RABEPK, CEACAM3, ARG2, EEF1A1P6, DMC1, PHETA1, FN3K, TIFA, ASTE1, EEF1AKMT3, TMEM186, SFXN2, PTGDR, FAM53C, TOR4A, RPS23P8, ZNF566, ZNF253, ZFP2, LINC02210,
ADCY10P1, RBM38, NME7, MAD1L1, BCORL1, ALKBH2, CH507-9B2.9, RP13-104F24.3, CMC1, CEP89, PGF, SHQ1, TMTC4, ZNF444, RNASEK-C17orf49, ANAPC10, CMTM7, SIX3, FAM149A, MLYCD, LCMT1, AP5B1, TRMT6, LL22NC03-80A10.6, MCM8,
NPM1P14, RYR3, ZFP30, PPM1F, WDR20, CBL, CDCA3, RASSF9, GALE, CLDN18, DPPA4, TESPA1, ANKEF1, ZNF382, SLC45A4, POMT2, RPL36A-HNRNPH2, ZNF561, UNKL, THEM4, TBC1D5, TBC1D10C, SPATA6, ZNF419, KNOP1,
YJU2B, ZC3H18, DNM1, CHST15, ANAPC11, SIRT5, RHBDD1, NAA35, SPRING1, SFMBT2, AVEN, TGFBRAP1, SLC49A4, LMLN, VCF1, CARD16, CRNKL1, CLCN6, PPOX, TRAF3, RPS7P4, NUP62, CDK8, BMPR1A, DCAF12,
ZNF44, LRRC37A16P, RP11-507K12.1, POLR2H, DDX19A, ZNF844, NFXL1, CHD8, RAB11FIP4, JRK, FADD, TAF12, C1QTNF6, SETDB2, HCST, PCDHGA12, NABP2, CCDC9, HES7, ZCCHC9, SLC12A9, RGMA, KAT14, TMEM38B, ZCCHC8,
GOLPH3L, ZNF385D, PEX3, SLC35H1, ZNF430, ZNF345, HNRNPUL2-BSCL2, STARD10, H3C8, THADA, AC004386.4, YTHDF1, HS3ST1, TRIM25, UBR2, RP11-154D6.2, SLC4A1, MTMR9, ING1, RLF, ZNF766, SPIRE1, TBL1X, MTMR3, NUGGC,
COA8, INTS10, POLR1F, ZNF318, TM2D1, TMEM203, CEP250, C17orf58, ANGEL1, DNAJC18, CDK5RAP1, RP11-705C15.2, WBP1L, GABPB1, DHX30, IFT122, CCDC152, RUBCN, ARHGEF17, PRMT7, SLC37A4, CERS5, CLPP, GFRA1, NPRL3,
TAPBPL, ATAD3C, RAB11FIP5, ZNF609, HECTD2, CHFR, ZFY, EXOC2, FAUP1, RAB11FIP1P1, ZBTB7A, EPM2A, PKD1, CARD10, MCOLN3, CH17-5A7.1, PAAF1, MARK2, CDC23, ABCF3, NUP155, USP30, ANKMY2, TOMM40, SMG6,
CYTH2, SLITRK2, KIF13B, RGS3, RHBDF1, TAB3, LACTB, TLK2, PIK3R4, PRMT5, ARHGEF11, USP16, HFE, RET, UBALD2, MICU3, PRKRIP1, DPP9, ZMYM4, ZNF503, HGS, NEMF, LRRC8A, TRIM14, AGAP3,
GCA, ANKRD33B, LIMK1, KIFBP, SLC17A5, NOTCH1, RP11-111M22.2, TBXAS1, IPO11, NCBP1, ZNF740, GGA1, GFM2, PPP6R1, CTCF, NOL9, CPEB2, NF2, NOL11, NFATC2IP, WIPF2, UEVLD, TBC1D13, ZNF471, CPT2

Transcription factor: ZNF71 (zinc finger protein 71)
